Phospholipase a2 enzymes - calcium independent (IPLA2)
Drosophila melanogaster, FlyBase gene groups

Identifier: FBgg0000624
Parent terms: subgroup of Phospholipases a2 (PLA2)

Members (3):
- CG7365 (uncharacterized protein)
- CG11029 (uncharacterized protein)
- iPLA2-VIA (calcium-independent phospholipase A2 VIA)
